Organism: Gallus gallus
Source: Gene Ontology annotations
Aspect: biological process
Evidence codes: IEA electronic annotation

Genes annotated directly (3):
- FAP (fibroblast activation protein alpha): involved in, IEA
- LOC419080 (olfactory receptor 51G2-like): involved in, IEA
- TBX2 (T-box transcription factor 2): involved in, IEA

GO term: melanocyte proliferation
The multiplication or reproduction of melanocytes, resulting in the expansion of a cell population. A melanocyte is a pigment cell derived from the neural crest. It contains melanin-filled pigment granules, which give a brown to black appearance.
Identifier: GO:0097325
Parent terms: is a epithelial cell proliferation
